Organism: Drosophila melanogaster
Source: TFLink, small- and large-scale evidence

Targets (35):
Acbp1 Ama ASPP brat C1GalTA CG13921 CG13921-RC CG16971 CG1943 CG42240 CG42240-RA CG7120 dre4 E23 FER jog-RB l(2)37Bb mbc mbc-RA Nup98-96 pico Piezo PP2A-B'-RC PP2A-B'-RK px
px-RC pyx Rpn3 Sc2 Sc2-RA Sema5c Sobp Ubi-p63E wrd zfh2

Transcription factor: zf30C (zinc finger protein 30C)
